Phenotype: enlarged adrenocortical cell nuclei
Species: Mus musculus
Database: Mouse Genome Informatics, Mammalian Phenotype annotations of single-gene genotypes
Description: nuclei of the cells of the cortex of the adrenal gland are larger than normal
Identifier: MP:0008292
Synonyms: adrenocortical cell nuclei hypertrophy; increased adrenocortical cell nuclei size
Parent terms: is a enlarged adrenocortical cells

Genes whose perturbation gives this phenotype (1):
- Nr3c1 (nuclear receptor subfamily 3, group C, member 1): Nr3c1<tm1Gsc>/Nr3c1<tm1Gsc> PMID:7628695
